# L-glutamine import across plasma membrane

Organism: Bos taurus
Source: Gene Ontology annotations
Aspect: biological process
Evidence codes: IEA electronic annotation; ISS sequence or structural similarity

The directed movement of L-glutamine from outside of a cell, across the plasma membrane and into the cytosol.

Genes annotated directly (3):
- SLC38A1 (solute carrier family 38 member 1): involved in, IEA
- SLC38A2 (solute carrier family 38 member 2): involved in, ISS
- SLC38A5 (solute carrier family 38 member 5): involved in, ISS

Identifier: GO:1903803
Synonyms: L-glutamine import into cell; L-glutamine uptake
Parent terms: is a L-glutamine transport; is a amino acid import across plasma membrane; is a L-alpha-amino acid transmembrane transport
